# WAY-631460

Organism: Homo sapiens
Source: Probes & Drugs

Targets (13):
- CAWG_05553: cellular pActivity 5.3
- FBXO3 (F-box protein 3): biochemical pActivity 5.3
- FTL (ferritin light chain): biochemical pActivity 4.5
- HSP90AA1 (heat shock protein 90 alpha family class A member 1): biochemical pActivity 5.45
- HTT (huntingtin): biochemical pActivity 5.25
- KDM4E (lysine demethylase 4E): biochemical pActivity 4.6
- LMNA (lamin A/C): biochemical pActivity 4.45
- MAPT (microtubule associated protein tau): biochemical pActivity 4.85
- OPRK1 (opioid receptor kappa 1): biochemical pActivity 5.35
- PDLIM7 (PDZ and LIM domain 7): cellular pActivity 4.72
- PF3D7_1443900: biochemical pActivity 5.36
- RORC (RAR related orphan receptor C): biochemical pActivity 5.98
- SKA: biochemical pActivity 6.42
